sodium channel activity (GO:0005272)
Danio rerio, FishEnrichr library GO Molecular Function 2018

Set type: genes annotated to a Gene Ontology molecular function

Genes (18):
grik5, scn1laa, asic1b, asic4a, scn5lab, asic1c, scn1bb, scn12aa, scn4aa, scn8ab, grik1a, scn1lab, grik4, grik1b, asic1a, scn8aa, scn1ba, scn4ab
